Organism: Homo sapiens
Source: Gene2Phenotype (EMBL-EBI) (part 10 of 12)

Genes, continued:
- RPL26: RPL26-related Diamond-Blackfan anemia (moderate, monoallelic autosomal, loss of function) PMID:22431104
- RPS19: RPS19-related Diamond-Blackfan anemia (definitive, monoallelic autosomal, loss of function) PMID:10590074
- RPS23: RPS23-related microcephaly, hearing loss, and dysmorphic features (strong, monoallelic autosomal, undetermined) PMID:28257692
- RPS26: RPS26-related Diamond-Blackfan anemia (definitive, monoallelic autosomal, loss of function) PMID:20116044
- RPS6KA3: RPS6KA3-related Coffin-Lowry syndrome (definitive, monoallelic X heterozygous, loss of function) PMID:10094187
- RPS6KC1: RPS6KC1-related complex neurodevelopmental disorder with spasticity and hypoplasia of corpus callosum (moderate, biallelic autosomal, loss of function) PMID:41130203
- RRAGC: RRAGC-related congenital dilated cardiomyopathy with hyperlactatemia, deranged liver function and cataracts (moderate, monoallelic autosomal, gain of function) PMID:27234373
- RRAS: RRAS-related atypical Noonan syndrome (strong, monoallelic autosomal, gain of function) PMID:24705357
- RRAS2 (RAS related 2): RRAS2-related Noonan syndrome (definitive, monoallelic autosomal, gain of function) PMID:24705357
- RREB1: RREB1-related RASopathy syndrome with congenital heart disease, genitourinary malformations, and developmental delay (limited, monoallelic autosomal, loss of function) PMID:38332451
- RRM1: RRM1-related mitochondrial DNA depletion/deletions syndrome (limited, biallelic autosomal, undetermined) PMID:35617047; RRM1-related mitochondrial DNA depletion/deletions syndrome (limited, monoallelic autosomal, undetermined) PMID:35617047
- RRM2B: RRM2B-related mitochondrial depletion syndrome (definitive, biallelic autosomal, loss of function) PMID:17486094
- RSPH1: RSPH1-related primary ciliary dyskinesia with central-complex and radial-spoke defects (definitive, biallelic autosomal, loss of function) PMID:23993197
- RSPH3: RSPH3-related primary ciliary dyskinesia with central-complex defects (definitive, biallelic autosomal, loss of function) PMID:26073779
- RSPO2: RSPO2-related tetraamelia with lung agenesis (strong, biallelic autosomal, loss of function) PMID:29769720
- RSPO4: RSPO4-related anonychia congenita (definitive, biallelic autosomal, loss of function) PMID:17041604
- RSPRY1: RSPRY1-related progressive spondyloepimetaphyseal dysplasia (strong, biallelic autosomal, loss of function) PMID:26365341
- RSRC1: RSRC1-related intellectual developmental disorder (definitive, biallelic autosomal, loss of function) PMID:28640246
- RTEL1: RTEL1-related dyskeratosis congenita (limited, monoallelic autosomal, loss of function) PMID:23329068; RTEL1-related dyskeratosis congenita (definitive, biallelic autosomal, loss of function) PMID:23329068
- RTN4IP1: RTN4IP1-related optic atrophy with or without ataxia, intellectual developmental disorder, and seizures (definitive, biallelic autosomal, loss of function) PMID:26593267
- RTTN: RTTN-related bilateral diffuse polymicrogyria (definitive, biallelic autosomal, undetermined) PMID:22939636
- RUBCN (rubicon autophagy regulator): RUBCN-related syndromic intellectual disability with ataxia, dysarthria and epilepsy (limited, biallelic autosomal, undetermined) PMID:20826435
- RUNX2: RUNX2-related cleidocranial dysplasia (definitive, monoallelic autosomal, loss of function) PMID:10521292
- RXYLT1: RXYLT1-related severe cobblestone lissencephaly (definitive, biallelic autosomal, loss of function) PMID:23217329
- RYBP (RING1 and YY1 binding protein): RYBP-related neurodevelopmental disorder with congenital anomalies (moderate, monoallelic autosomal, undetermined) PMID:39891528
- RYR1: RYR1-related minicore myopathy with external ophthalmoplegia (definitive, biallelic autosomal, loss of function) PMID:12136074
- RYR2: RYR2-related catecholaminergic polymorphic ventricular tachycardia and intellectual disability (limited, monoallelic autosomal, undetermined) PMID:11157710
- RYR3: RYR3-related epileptic encephalopathy (limited, monoallelic autosomal, loss of function) PMID:25262651
- SACS: SACS-related spastic ataxia, Charlevoix-Saguenay type (strong, biallelic autosomal, loss of function) PMID:10655055
- SALL1: SALL1-related Townes-Brocks syndrome (definitive, monoallelic autosomal, loss of function) PMID:10533063
- SALL4: SALL4-related Duane-Radial ray syndrome (definitive, monoallelic autosomal, loss of function) PMID:12393809
- SAMD9 (sterile alpha motif domain containing 9): SAMD9-related myelodysplasia, infection, restriction of growth, adrenal hypoplasia, genital phenotypes, enteropathy (MIRAGE) (definitive, monoallelic autosomal, gain of function) PMID:27182967
- SAMD9L: SAMD9L-related ataxia-pancytopenia syndrome (definitive, monoallelic autosomal, undetermined) PMID:27259050
- SAMHD1 (SAM and HD domain containing deoxynucleoside triphosphate triphosphohydrolase 1): SAMHD1-related Aicardi-Goutieres syndrome (definitive, biallelic autosomal, loss of function) PMID:19525956
- SARS1: SARS1-related neurodevelopmental disorder with microcephaly, ataxia, and seizures (moderate, biallelic autosomal, undetermined) PMID:28236339; SARS1-related neurodevelopmental disorder (limited, monoallelic autosomal, dominant negative) PMID:36041817
- SARS2 (seryl-tRNA synthetase 2, mitochondrial): SARS2-related hyperuricemia, pulmonary hypertension, renal failure and alkalosis (strong, biallelic autosomal, undetermined) PMID:21255763
- SART3: SART3-related neurodevelopmental disorder with 46,XY gonadal dysgenesis (INDYGON) (moderate, biallelic autosomal, loss of function) PMID:37296101
- SASS6: SASS6-related severe microcephaly with brain abnormalities (moderate, biallelic autosomal, undetermined) PMID:24951542
- SATB1: SATB1-related developmental disorder (moderate, monoallelic autosomal, loss of function) PMID:33057194
- SATB2: SATB2-related Glass syndrome (definitive, monoallelic autosomal, loss of function) PMID:12915443
- SBDS: SBDS-related Shwachman-Diamond syndrome (definitive, biallelic autosomal, loss of function) PMID:12496757
- SC5D: SC5D-related lathosterolosis (definitive, biallelic autosomal, undetermined) PMID:12189593
- SCAF4: SCAF4-related neurodevelopmental disorder (strong, monoallelic autosomal, loss of function) PMID:32730804
- SCAPER: SCAPER-related neurodevelopmental disorder and retinitis pigmentosa (strong, biallelic autosomal, loss of function) PMID:21937992
- SCARF2: SCARF2-related Van den Ende-Gupta syndrome (definitive, biallelic autosomal, loss of function) PMID:21108395
- SCN11A: SCN11A-related congenital inability to experience pain (definitive, monoallelic autosomal, gain of function) PMID:24036948; SCN11A-related episodic pain syndrome, familial (definitive, monoallelic autosomal, gain of function) PMID:24207120
- SCN1A: SCN1A-related seizure disorders (definitive, monoallelic autosomal, loss of function) PMID:11359211
- SCN1B: SCN1B-related generalized epilepsy with febrile seizures plus or temporal lobe epilepsy (definitive, monoallelic autosomal, undetermined) PMID:12011299; SCN1B-related developmental and epileptic encephalopathy (definitive, biallelic autosomal, undetermined non-loss-of-function) PMID:19710327
- SCN2A: SCN2A-related nonspecific severe intellectual disability (definitive, monoallelic autosomal, loss of function) PMID:30062040; SCN2A-related infantile epileptic encephalopathy (definitive, monoallelic autosomal, undetermined) PMID:15028761
- SCN3A: SCN3A-related focal epilepsy (strong, monoallelic autosomal, undetermined) PMID:18242854
- SCN4A: SCN4A-related hypokalemic periodic paralysis (definitive, monoallelic autosomal, undetermined) PMID:10599760; SCN4A-related hyperkalemic periodic paralysis (definitive, monoallelic autosomal, gain of function) PMID:15596759; SCN4A-related paramyotonia congenita of von Eulenburg (definitive, monoallelic autosomal, undetermined) PMID:10369308
- SCN8A: SCN8A-related epileptic encephalopathy, early infantile (definitive, monoallelic autosomal, dominant negative) PMID:16236810
- SCNM1: SCNM1-related orofaciodigital syndrome (limited, biallelic autosomal, undetermined) PMID:36084634
- SCO1: SCO1-related mitochondrial complex IV deficiency (definitive, biallelic autosomal, loss of function) PMID:11013136
- SCO2: SCO2-related fatal infantile cardioencephalomyopathy due to cytochrome c oxidase deficiency (definitive, biallelic autosomal, loss of function) PMID:10545952
- SCRIB: SCRIB-related 8q24.3 deletion-like syndrome (limited, monoallelic autosomal, loss of function) PMID:24140112
- SCUBE3: SCUBE3-related developmental disorder (strong, biallelic autosomal, loss of function) PMID:33308444
- SCYL1: SCYL1-related episodes of liver failure, peripheral neuropathy, cerebellar atrophy, and ataxia (strong, biallelic autosomal, loss of function) PMID:26581903
- SDCCAG8: SDCCAG8-related Senior-Loken syndrome (definitive, biallelic autosomal, loss of function) PMID:20835237
- SDHA: SDHA-related Leigh syndrome (definitive, biallelic autosomal, undetermined) PMID:16361598
- SDHAF1: SDHAF1-related mitochondrial complex II deficiency (definitive, biallelic autosomal, undetermined) PMID:19465911
- SEC23A: SEC23A-related craniolenticulosutural dysplasia (limited, biallelic autosomal, undetermined) PMID:16980979
- SEC23B: SEC23B-related anemia, dyserythropoietic congenital (definitive, biallelic autosomal, loss of function) PMID:19561605
- SEC24D: SEC24D-related syndromic osteogenesis imperfecta (strong, biallelic autosomal, loss of function) PMID:25683121
- SEC61A1: SEC61A1-related tubulo-interstitial and glomerulocystic kidney disease with anemia (limited, monoallelic autosomal, undetermined) PMID:27392076
- SECISBP2: SECISBP2-related thyroid hormone metabolism, abnormal (strong, biallelic autosomal, loss of function) PMID:16228000
- SELENOI: SELENOI-related complex progressive hereditary spastic paraplegia (strong, biallelic autosomal, loss of function) PMID:28052917
- SELENON (selenoprotein N): SELENON-related myopathy (definitive, biallelic autosomal, loss of function) PMID:11528383
- SEMA3A: SEMA3A-related skeletal dysplasia (definitive, biallelic autosomal, loss of function) PMID:24124006
- SEMA6B: SEMA6B-related neurodevelopmental disorder (moderate, monoallelic autosomal, undetermined) PMID:32169168
- SEPHS1: SEPHS1-related neurodevelopmental disorder (moderate, monoallelic autosomal, undetermined non-loss-of-function) PMID:38531365
- SEPSECS: SEPSECS-related pontocerebellar hypoplasia (definitive, biallelic autosomal, loss of function) PMID:26805434
- SERAC1: SERAC1-related 3-methylglutaconic aciduria with deafness, encephalopathy, and Leigh-like syndrome (definitive, biallelic autosomal, loss of function) PMID:23707711
- SET: SET-related intellectual developmental disorder (strong, monoallelic autosomal, loss of function) PMID:28135719
- SETBP1: SETBP1-related Schinzel-Giedion midface retraction syndrome (definitive, monoallelic autosomal, gain of function) PMID:20436468; SETBP1-related developmental and expressive language delay (definitive, monoallelic autosomal, loss of function) PMID:21037274
- SETD1A: SETD1A-related intellectual disability (strong, monoallelic autosomal, loss of function) PMID:26974950
- SETD1B: SETD1B-related intellectual disability, epilepsy and autism (strong, monoallelic autosomal, loss of function) PMID:29322246
- SETD2: SETD2-related overgrowth syndrome (Luscan-Lumish syndrome) (strong, monoallelic autosomal, loss of function) PMID:24852293; SETD2-related Rabin-Pappas syndrome (moderate, monoallelic autosomal, gain of function) PMID:32710489
- SETD5: SETD5-related intellectual developmental disorder (definitive, monoallelic autosomal, loss of function) PMID:24680889
- SF1: SF1-related neurodevelopmental disorder (moderate, monoallelic autosomal, loss of function) PMID:40987292
- SF3B4: SF3B4-related acrofacial dysostosis, Nager type (definitive, monoallelic autosomal, loss of function) PMID:22541558
- SGSH (N-sulfoglucosamine sulfohydrolase): SGSH-related mucopolysaccharidosis (definitive, biallelic autosomal, loss of function) PMID:12702166
- SGSM3: SGSM3-related intellectual disability (limited, biallelic autosomal, loss of function) PMID:37833060
- SH3BP2 (SH3 domain binding protein 2): SH3BP2-related cherubism (limited, monoallelic autosomal, gain of function) PMID:11381256
- SH3PXD2B: SH3PXD2B-related Frank-ter Haar syndrome (definitive, biallelic autosomal, loss of function) PMID:15523657
- SHANK1 (SH3 and multiple ankyrin repeat domains 1): SHANK1-related autism (strong, monoallelic autosomal, loss of function) PMID:34113010
- SHANK2: SHANK2-related susceptibility to autism (strong, monoallelic autosomal, loss of function) PMID:20473310
- SHANK3: SHANK3-related Phelan-Mcdermid syndrome (strong, monoallelic autosomal, loss of function) PMID:17173049
- SHH: SHH-related triphalangeal thumb-polysyndactyly syndrome (definitive, monoallelic autosomal, undetermined) PMID:12837695; SHH-related microphthalmia isolated with coloboma (definitive, monoallelic autosomal, undetermined) PMID:12503095; SHH-related holoprosencephaly (definitive, monoallelic autosomal, loss of function) PMID:11471164
- SHMT2: SHMT2-related neurodevelopmental syndrome (strong, biallelic autosomal, undetermined) PMID:33015733
- SHOC2: SHOC2-related Noonan-like syndrome with loose anagen hair (definitive, monoallelic autosomal, gain of function) PMID:19684605
- SHOX: SHOX-related Langer mesomelic dysplasia (definitive, monoallelic X hemizygous, loss of function) PMID:11889214; SHOX-related Leri-Weill dyschondrosteosis (definitive, monoallelic X heterozygous, loss of function) PMID:11030412
- SHROOM3: SHROOM3-related neural tube defect (strong, monoallelic autosomal, loss of function) PMID:25805808
- SIAH1: SIAH1-related neurodevelopmental disorder (strong, monoallelic autosomal, undetermined) PMID:32430360
- SIK1: SIK1-related neonatal epilepsy spectrum (definitive, monoallelic autosomal, gain of function) PMID:25839329
- SIL1: SIL1-related Marinesco-Sjoegren syndrome (definitive, biallelic autosomal, loss of function) PMID:16282977
- SIM1: SIM1-related severe obesity with neurobehavioural features (definitive, monoallelic autosomal, loss of function) PMID:23778136
- SIN3A: SIN3A-related syndromic intellectual disability (strong, monoallelic autosomal, loss of function) PMID:27399968
- SIN3B: SIN3B-related syndromic intellectual disability and autism spectrum disorder (limited, monoallelic autosomal, loss of function) PMID:33811806
- SIX1: SIX1-related branchiootic syndrome (definitive, monoallelic autosomal, undetermined) PMID:10777717; SIX1-related non-syndromic craniosynostosis (strong, monoallelic autosomal, loss of function) PMID:33436522
- SIX3: SIX3-related holoprosencephaly (definitive, monoallelic autosomal, loss of function) PMID:10369266
- SIX5: SIX5-related branchiootorenal syndrome (definitive, monoallelic autosomal, undetermined) PMID:17357085
- SIX6: SIX6-related microphthalmia, isolated, with cataract (limited, monoallelic autosomal, undetermined) PMID:15266624
- SKI: SKI-related Shprintzen-Goldberg craniosynostosis syndrome (definitive, monoallelic autosomal, undetermined) PMID:23023332
- SKIC2: SKIC2-related trichohepatoenteric syndrome (definitive, biallelic autosomal, loss of function) PMID:22444670
- SKIC3: SKIC3-related trichohepatoenteric syndrome (definitive, biallelic autosomal, loss of function) PMID:20176027
- SLC10A7: SLC10A7-related chondrodysplasia with multiple dislocations and amelogenesis imperfecta (definitive, biallelic autosomal, loss of function) PMID:29878199
- SLC12A5 (solute carrier family 12 member 5): SLC12A5-related epilepsy of infancy with migrating focal seizures (strong, biallelic autosomal, undetermined) PMID:26333769
- SLC12A6: SLC12A6-related agenesis of the corpus callosum with peripheral neuropathy (definitive, biallelic autosomal, loss of function) PMID:12368912
- SLC12A9: SLC12A9-related syndromic neurodevelopmental disorder with lysosome defects (moderate, biallelic autosomal, loss of function) PMID:38334070
- SLC13A1: SLC13A1-related hypersulfaturia and hyposulfatemia (moderate, biallelic autosomal, loss of function) PMID:36175384
- SLC13A5: SLC13A5-related epileptic encephalopathy with seizure onset in the first days of life (definitive, biallelic autosomal, loss of function) PMID:24995870
- SLC16A2: SLC16A2-related thyroid hormone cell transporter deficiency (definitive, monoallelic X hemizygous, loss of function) PMID:14661163
- SLC17A5: SLC17A5-related Salla disease (definitive, biallelic autosomal, loss of function) PMID:10069709
- SLC18A2: SLC18A2-related neurotransmitter disorder with dystonia and oculogyric crisis (strong, biallelic autosomal, undetermined) PMID:23363473
- SLC19A3: SLC19A3-related thiamine metabolism dysfunction syndrome (definitive, biallelic autosomal, loss of function) PMID:15871139
- SLC1A2: SLC1A2-related epileptic encephalopathy (strong, monoallelic autosomal, undetermined) PMID:27476654
- SLC1A4: SLC1A4-related spastic tetraplegia, thin corpus callosum, and progressive microcephaly (definitive, biallelic autosomal, undetermined) PMID:26041762
- SLC22A5: SLC22A5-related primary systemic carnitine deficiency (definitive, biallelic autosomal, loss of function) PMID:10051646
- SLC24A4: SLC24A4-related amelogenesis imperfecta (strong, biallelic autosomal, loss of function) PMID:23375655
- SLC25A1: SLC25A1-related neurometabolic disorder (definitive, biallelic autosomal, loss of function) PMID:23561848
- SLC25A13: SLC25A13-related citrullinemia (definitive, biallelic autosomal, loss of function) PMID:29152073
- SLC25A15: SLC25A15-related hyperornithinemia-hyperammonemia-homocitrullinuria syndrome (definitive, biallelic autosomal, loss of function) PMID:10369256
- SLC25A19: SLC25A19-related Amish lethal microcephaly (strong, biallelic autosomal, undetermined) PMID:12185364
- SLC25A20: SLC25A20-related carnitine-acylcarnitine translocase deficiency (definitive, biallelic autosomal, loss of function) PMID:10384384
- SLC25A22: SLC25A22-related epileptic encephalopathy, early infantile (strong, biallelic autosomal, undetermined) PMID:15592994
- SLC25A24: SLC25A24-related hypertrichosis, progeroid appearance, and mitochondrial dysfunction (Gorlin-Chaudhry-Moss syndrome ) (definitive, monoallelic autosomal, undetermined) PMID:29100093
- SLC25A26: SLC25A26-related intra-mitochondrial methylation deficiency (definitive, biallelic autosomal, loss of function) PMID:26522469
- SLC25A38: SLC25A38-related anemia, sideroblastic, pyridoxine-refractory (definitive, biallelic autosomal, loss of function) PMID:19412178
- SLC25A4 (solute carrier family 25 member 4): SLC25A4-related severe early-onset mitochondrial disease and loss of mitochondrial DNA copy number (strong, monoallelic autosomal, undetermined) PMID:27693233; SLC25A4-related Fontaine progeroid syndrome (strong, monoallelic autosomal, undetermined) PMID:30329211
- SLC25A42: SLC25A42-related metabolic crises, recurrent, with variable encephalomyopathic features and neurologic regression (strong, biallelic autosomal, loss of function) PMID:26541337
- SLC26A2: SLC26A2-related achondrogenesis (definitive, biallelic autosomal, loss of function) PMID:10466420; SLC26A2-related multiple epiphyseal dysplasia (definitive, biallelic autosomal, undetermined) PMID:12966518
- SLC27A4: SLC27A4-related ichthyosis prematurity syndrome (definitive, biallelic autosomal, loss of function) PMID:19631310
- SLC2A1: SLC2A1-related glucose transporter type 1 deficiency syndrome (definitive, monoallelic autosomal, loss of function) PMID:10980529
- SLC2A10: SLC2A10-related arterial tortuosity syndrome (definitive, biallelic autosomal, loss of function) PMID:14569121
- SLC2A2: SLC2A2-related Fanconi-Bickel syndrome (definitive, biallelic autosomal, loss of function) PMID:11044475
- SLC30A7: SLC30A7-related Joubert syndrome (limited, monoallelic autosomal, undetermined) PMID:35751429
- SLC31A1: SLC31A1-related congenital copper transport disorder (moderate, biallelic autosomal, undetermined) PMID:21937992
- SLC32A1 (solute carrier family 32 member 1): SLC32A1-related developmental and epileptic encephalopathy (moderate, monoallelic autosomal, undetermined) PMID:34038384
- SLC33A1: SLC33A1-related congenital cataracts and hearing loss with low serum copper and ceruloplasmin (definitive, biallelic autosomal, loss of function) PMID:22243965
- SLC35A1 (solute carrier family 35 member A1): SLC35A1-related congenital disorder of glycosylation (strong, biallelic autosomal, loss of function) PMID:15576474
- SLC35A2: SLC35A2-related epileptic encephalopathy due to congenital disorder of glycosylation (definitive, monoallelic X heterozygous, loss of function) PMID:24115232
- SLC35B2: SLC35B2-related chondrodysplasia with hypomyelinating leukodystrophy (limited, biallelic autosomal, undetermined) PMID:35325049
- SLC35C1: SLC35C1-related congenital disorder of glycosylation (definitive, biallelic autosomal, loss of function) PMID:11326279
- SLC35D1: SLC35D1-related  Schneckenbecken dysplasia (definitive, biallelic autosomal, loss of function) PMID:11200994
- SLC37A4: SLC37A4-related glycogen storage disease (definitive, biallelic autosomal, loss of function) PMID:19579760; SLC37A4-related congenital disorder of glycosylation with liver dysfunction (definitive, monoallelic autosomal, loss of function) PMID:33728255
- SLC38A3: SLC38A3-related epileptic encephalopathy (strong, biallelic autosomal, loss of function) PMID:34605855
- SLC39A13: SLC39A13-related spondylodysplastic Ehlers-Danlos syndrome (definitive, biallelic autosomal, undetermined) PMID:18513683
- SLC39A14: SLC39A14-related early onset dystonia parkinsonism (definitive, biallelic autosomal, loss of function) PMID:27231142
- SLC39A8 (solute carrier family 39 member 8): SLC39A8-related intellectual disability with cerebellar atrophy (definitive, biallelic autosomal, loss of function) PMID:26637978
- SLC45A1: SLC45A1-related intellectual disability and epilepsy (strong, biallelic autosomal, undetermined) PMID:28434495
- SLC46A1: SLC46A1-related hereditary folate malabsorption (definitive, biallelic autosomal, loss of function) PMID:11804211
- SLC4A1: SLC4A1-related renal tubular acidosis, distal (monoallelic) (strong, monoallelic autosomal, undetermined) PMID:37775346; SLC4A1-related renal tubular acidosis, distal (biallelic) (strong, biallelic autosomal, undetermined) PMID:10926824
- SLC4A10: SLC4A10-related neurodevelopmental disorder with hypotonia and characteristic brain abnormalities (moderate, biallelic autosomal, loss of function) PMID:31130284
- SLC4A11: SLC4A11-related corneal endothelial dystrophy with or without deafness (strong, biallelic autosomal, loss of function) PMID:16767101
- SLC4A4: SLC4A4-related proximal renal tubular acidosis with ocular abnormalities (definitive, biallelic autosomal, loss of function) PMID:10545938
- SLC52A2: SLC52A2-related Brown-Vialetto-Van Laere syndrome (definitive, biallelic autosomal, loss of function) PMID:22740598
- SLC52A3: SLC52A3-related Brown-Vialetto-Van Laere syndrome (definitive, biallelic autosomal, loss of function) PMID:16122634
- SLC5A5: SLC5A5-related thyroid hormonogenesis defect (definitive, biallelic autosomal, loss of function) PMID:3451231
- SLC5A6: SLC5A6-related neurodevelopmental disorder (moderate, biallelic autosomal, loss of function) PMID:27904971
- SLC5A7: SLC5A7-related congenital myasthenic syndrome with episodic apnea (strong, biallelic autosomal, undetermined) PMID:27569547
- SLC6A1 (solute carrier family 6 member 1): SLC6A1-related epilepsy with myoclonic-atonic seizures (definitive, monoallelic autosomal, loss of function) PMID:25865495
- SLC6A17: SLC6A17-related intellectual developmental disorder (strong, biallelic autosomal, undetermined) PMID:25704603
- SLC6A3: SLC6A3-related parkinsonism-dystonia, infantile (definitive, biallelic autosomal, loss of function) PMID:19478460
- SLC6A5: SLC6A5-related hyperekplexia (definitive, biallelic autosomal, loss of function) PMID:16751771
- SLC6A8: SLC6A8-related creatine deficiency syndrome (definitive, monoallelic X hemizygous, loss of function) PMID:11326334
- SLC6A9: SLC6A9-related glycine encephalopathy with arthrogryposis (strong, biallelic autosomal, loss of function) PMID:27773429
- SLC9A6: SLC9A6-related syndromic intellectual developmental disorder, Christianson type (definitive, monoallelic X hemizygous, loss of function) PMID:10528855
- SLC9A7: SLC9A7-related intellectual developmental disorder (limited, monoallelic X hemizygous, undetermined) PMID:30335141
- SLC9A9: SLC9A9-related susceptibility to autism (limited, monoallelic autosomal, loss of function) PMID:18621663
- SLF2: SLF2-related developmental disorder (moderate, biallelic autosomal, undetermined) PMID:36333305
- SLIRP: SLIRP-related mitochondrial encephalomyopathy (limited, biallelic autosomal, undetermined) PMID:34426662
- SLIT3 (slit guidance ligand 3): SLIT3-related congenital anomalies (limited, biallelic autosomal, loss of function) PMID:29100090
- SLX4 (SLX4 structure-specific endonuclease subunit): SLX4-related Fanconi anemia (definitive, biallelic autosomal, loss of function) PMID:21240275
- SMAD2: SMAD2-related congenital heart disease (limited, monoallelic autosomal, loss of function) PMID:23665959
- SMAD3: SMAD3-related Loeys-Dietz syndrome (definitive, monoallelic autosomal, loss of function) PMID:21217753
- SMAD4: SMAD4-related Myhre syndrome (definitive, monoallelic autosomal, gain of function) PMID:24580733; SMAD4-related juvenile polyposis/hereditary hemorrhagic telangiectasia syndrome (definitive, monoallelic autosomal, loss of function) PMID:10328134
- SMAD6: SMAD6-related non-syndromic craniosynostosis (limited, monoallelic autosomal, loss of function) PMID:27606499
- SMARCA2: SMARCA2-related Nicolaides-Baraitser syndrome (definitive, monoallelic autosomal, undetermined) PMID:22366787
- SMARCA4 (SWI/SNF related BAF chromatin remodeling complex subunit ATPase 4): SMARCA4-related Coffin Siris (definitive, monoallelic autosomal, undetermined) PMID:24700502; SMARCA4-related rhabdoid tumor predisposition syndrome (definitive, monoallelic autosomal, loss of function) PMID:20137775
- SMARCAL1: SMARCAL1-related Schimke immunoosseous dysplasia (definitive, biallelic autosomal, loss of function) PMID:11799392
- SMARCB1: SMARCB1-related rhabdoid tumor predisposition syndrome (definitive, monoallelic autosomal, loss of function) PMID:10521299; SMARCB1-related Coffin-Siris syndrome (definitive, monoallelic autosomal, undetermined) PMID:22426308
- SMARCC2: SMARCC2-related syndromic intellectual disability and developmental delay (strong, monoallelic autosomal, loss of function) PMID:30580808
- SMARCD1: SMARCD1-related syndromic intellectual disability (moderate, monoallelic autosomal, undetermined) PMID:30879640
- SMARCE1: SMARCE1-related Coffin Siris (strong, monoallelic autosomal, undetermined) PMID:22426308
- SMC1A: SMC1A-related Cornelia de Lange syndrome (definitive, monoallelic X heterozygous, undetermined) PMID:16604071; SMC1A-related epileptic encephalopathy (definitive, monoallelic X heterozygous, loss of function) PMID:26358754
- SMC3: SMC3-related Cornelia de Lange syndrome (definitive, monoallelic autosomal, undetermined) PMID:17273969
- SMC5: SMC5-related developmental disorder (moderate, biallelic autosomal, undetermined) PMID:36333305
- SMCHD1: SMCHD1-related isolated arhinia/Bosma arhinia syndrome (definitive, monoallelic autosomal, undetermined) PMID:28067909
- SMG8: SMG8-related developmental disorder (strong, biallelic autosomal, loss of function) PMID:33242396
- SMG9: SMG9-related multiple congenital anomaly syndrome (moderate, biallelic autosomal, loss of function) PMID:27018474
- SMO: SMO-related Curry-Jones syndrome (definitive, monoallelic autosomal, gain of function) PMID:27236920; SMO-related developmental disorder (strong, biallelic autosomal, loss of function) PMID:32413283
- SMOC1: SMOC1-related ophthalmoacromelic syndrome (definitive, biallelic autosomal, loss of function) PMID:19208380
- SMOC2 (SPARC related modular calcium binding 2): SMOC2-related dentin dysplasia with microdontia and misshapen teeth (strong, biallelic autosomal, loss of function) PMID:22152679
- SMPD1 (sphingomyelin phosphodiesterase 1): SMPD1-related Niemann-Pick disease (definitive, biallelic autosomal, loss of function) PMID:12369017
- SMPD4: SMPD4-related developmental disorder with microcephaly and arthrogryposis (strong, biallelic autosomal, loss of function) PMID:31495489
- SMS: SMS-related Snyder-Robinson syndrome (strong, monoallelic X hemizygous, loss of function) PMID:18550699
- SNAP25: SNAP25-related epilepsy and intellectual disability (definitive, monoallelic autosomal, loss of function) PMID:29100083
- SNAP29: SNAP29-related cerebral dysgenesis, neuropathy, ichthyosis, and palmoplantar keratoderma syndrome (CEDNIK syndrome) (strong, biallelic autosomal, loss of function) PMID:15968592
- SNAPC4: SNAPC4-related neurodevelopmental disorder with motor regression, progressive spastic paraplegia, and oromotor dysfunction (moderate, biallelic autosomal, loss of function) PMID:22222761
- SNF8: SNF8-related disease spectrum (severe developmental and epileptic encephalopathy to syndromic optic atrophy) (moderate, biallelic autosomal, loss of function) PMID:38423010
- SNIP1: SNIP1-related symptomatic epilepsy and skull dysplasia (limited, biallelic autosomal, undetermined) PMID:22279524
- SNORD118: SNORD118-related leukoencephalopathy with cerebral calcification and cysts (strong, biallelic autosomal, loss of function) PMID:27571260
- SNRPB: SNRPB-related cerebro-costo-mandibular syndrome (definitive, monoallelic autosomal, loss of function) PMID:25047197
- SNRPE: SNRPE-related hypotrichosis simplex (strong, monoallelic autosomal, undetermined) PMID:23246290
- SNUPN (snurportin 1): SNUPN-related muscular dystrophy with or without multi-system involvement (strong, biallelic autosomal, loss of function) PMID:38366623
- SNX14: SNX14-related intellectual disability, macrocephaly and cerebellar hypoplasia (definitive, biallelic autosomal, loss of function) PMID:25439728
- SNX3: SNX3-related microphthalmia syndromic (limited, monoallelic autosomal, loss of function) PMID:12471201
- SOBP: SOBP-related intellectual developmental disorder-anterior maxillary protrusion-strabismus (limited, biallelic autosomal, loss of function) PMID:21035105
- SON: SON-related intellectual disability, congenital malformations, and failure to thrive (definitive, monoallelic autosomal, loss of function) PMID:27545676
- SOS1: SOS1-related Noonan syndrome (definitive, monoallelic autosomal, gain of function) PMID:17143285

Panel: G2P DD panel
